negative regulation of cardiac muscle tissue development
Rattus norvegicus, Gene Ontology annotations

Any process that stops, prevents, or reduces the frequency, rate or extent of cardiac muscle tissue development.

Identifier: GO:0055026
Synonyms: down regulation of cardiac muscle development; down-regulation of cardiac muscle development; downregulation of cardiac muscle development; negative regulation of heart muscle development
Parent terms: is a negative regulation of striated muscle tissue development; is a regulation of cardiac muscle tissue development
Regulates: negatively regulates cardiac muscle tissue development
Aspect: biological process
Evidence codes: IEA electronic annotation; ISO sequence orthology

Genes annotated directly (2):
- Fgf8 (fibroblast growth factor 8): involved in, IEA; ISO
- Fgf3 (fibroblast growth factor 3): involved in, IEA; ISO
